GO term: sterol biosynthetic process
Species: Nakaseomyces glabratus CBS 138
Database: Gene Ontology annotations
Description: The chemical reactions and pathways resulting in the formation of sterols, steroids with one or more hydroxyl groups and a hydrocarbon side-chain in the molecule.
Identifier: GO:0016126
Synonyms: sterol anabolism; sterol biosynthesis; sterol formation; sterol synthesis
Parent terms: is a steroid biosynthetic process; is a sterol metabolic process
Child terms with annotated genes: ergosterol biosynthetic process (9)
Aspect: biological process
Evidence codes: IEA electronic annotation

Genes annotated directly (3):
- ERG1 (squalene monooxygenase): acts upstream of or within, IEA
- ERG24 (delta(14)-sterol reductase): acts upstream of or within, IEA
- ERG4 (delta(24(24(1)))-sterol reductase): acts upstream of or within, IEA

Further genes annotated to more specific terms (9):
ERG3 ERG11 ERG6 DAP1 ROX1 HMG1 ERG9 ERG13 UPC2A
